GO Biological Process 2018
Organism: Saccharomyces cerevisiae
Source: YeastEnrichr
Each entry lists genes annotated to a Gene Ontology biological process.

positive regulation of cellular amide metabolic process (GO:0034250): UPF3, DOM34, HBS1, PBP1, RLI1, GUF1
positive regulation of cellular protein metabolic process (GO:0032270): UPF3, DOM34, CDH1, HBS1, PBP1, RLI1, GUF1
protein insertion into membrane from inner side (GO:0032978): MSS2, MBA1, BCS1, COX18, OXA1, PNT1
nucleotide-sugar metabolic process (GO:0009225): YMR084W, UGP1, PGM2, YMR085W, GFA1, YHL012W, PGM1
5-phosphoribose 1-diphosphate metabolic process (GO:0046391): PRS3, PRS2, PRS5, PRS4, PRS1
flavin-containing compound biosynthetic process (GO:0042727): RIB2, RIB3, RIB1, FMN1, RIB7, RIB4, RIB5
riboflavin metabolic process (GO:0006771): RIB2, RIB3, RIB1, RIB7, RIB4, RIB5
hexose transmembrane transport (GO:0035428): HXT7, SNF3, HXT5, MTH1, HXT3, HXT1, HXT2
regulation of transcription from RNA polymerase II promoter in response to arsenic-containing substance (GO:0061394): YAP1, ARR1, RPN4, MSN2, MSN4
mitotic metaphase plate congression (GO:0007080): MIF2, MAD1, NUF2, IRC15, ASK1, SEH1, CSM1, NDC80
ncRNA transcription (GO:0098781): RSC9, CSE4, POL5, BDF1, SSU72, HHT2, HHT1, RNT1
membrane lipid metabolic process (GO:0006643): DPL1, KES1, ARV1, SUR2, NCR1, LCB5, HFD1, LCB4
regulation of phosphatase activity (GO:0010921): GIP1, KES1, GIP4, GIP3, TIP41, GLC8, OSH3
ribonucleoside bisphosphate biosynthetic process (GO:0034030): CAB4, CAB3, SIS2, CAB2, CAB1, VHS3, CAB5
purine nucleoside bisphosphate biosynthetic process (GO:0034033): CAB4, CAB3, SIS2, CAB2, CAB1, VHS3, CAB5
RNA stabilization (GO:0043489): HEK2, CBT1, ATP25, IGO1, MGA2
regulation of cellular localization (GO:0060341): GOS1, SPA2, ALY1, BNI1, ALY2
acylglycerol catabolic process (GO:0046464): YPR147C, AYR1, TGL4, TGL3, TGL2, LPX1
peptidyl-methionine modification (GO:0018206): NAT2, NAT3, MAK3, NAT1, MDM20
regulation of nucleobase-containing compound metabolic process (GO:0019219): NGR1, SWD3, NSR1, SET1, SPP1, HRP1
nucleotide transport (GO:0006862): FLC1, FLC2, FLC3, RIM2, FLX1
'de novo' NAD biosynthetic process (GO:0034627): BNA5, BNA4, BNA2, BNA1, NMA1, NMA2, BNA6
pore complex assembly (GO:0046931): RTN1, NUP157, DYN2, NIC96, KAP95, NUP170, YOP1
mitochondrial respiratory chain complex II biogenesis (GO:0097032): SDH8, TCM62, SDH6, SDH7, SDH5
respiratory chain complex II assembly (GO:0034552): SDH8, TCM62, SDH6, SDH7, SDH5
inositol phosphate catabolic process (GO:0071545): INP54, INP53, INM1, INM2, INP52, INP51, DDP1
iron chelate transport (GO:0015688): FIT2, FIT3, SIT1, FRE3, ARN2, FRE4, ARN1, FIT1
nucleic acid metabolic process (GO:0090304): LSM8, LSM12, MRH4, RTC3, LSM1, RAD50, MAK31
cargo loading into vesicle (GO:0035459): SEC23, SEC24, SEC13, SFB2, SFB3, NEL1, SEC31
negative regulation of macromolecule metabolic process (GO:0010605): YCS4, CLA4, MAP1, STE20, YCG1, SKM1, SMC2
aldehyde biosynthetic process (GO:0046184): SNZ2, SNZ3, SNZ1, SNO3, SNO1, SNO2, BUD16, BUD17
pyridoxal phosphate metabolic process (GO:0042822): SNZ2, SNZ3, SNZ1, SNO3, SNO1, SNO2, BUD16, BUD17
regulation of glycogen metabolic process (GO:0070873): SAK1, PIG2, PIG1, PCL7, PCL6
regulation of glucan biosynthetic process (GO:0010962): SAK1, PIG2, PIG1, PCL7, PCL6
protein insertion into membrane (GO:0051205): MDM38, GET2, MDY2, GET1, GET4, GET3, YLH47
carboxylic acid biosynthetic process (GO:0046394): HEM4, FAU1, MTD1, FOL3, FOL2
snoRNA catabolic process (GO:0016077): RRP6, PAP2, AIR1, AIR2, TRF5
snRNA catabolic process (GO:0016076): RRP6, PAP2, AIR1, AIR2, TRF5
regulation of mitotic sister chromatid separation (GO:0010965): SWM1, APC1, APC2, UBC11, MND2
peptidyl-asparagine modification (GO:0018196): OST6, WBP1, KRE5, OST1, OST3, STT3
